microRNA set: Spata2l
Species: Mus musculus
Database: miEAA, miRTarBase mature

microRNAs (1):
mmu-miR-541-5p
